CLEC3A (Homo sapiens): relations recorded in curated interaction databases

CLEC3A interacts with ALG2 (HPRD) [PMID 12804766]; ATF6 (IntAct/BioGRID) [PMID 28514442, 33961781]; BAG1 (IntAct/BioGRID) [PMID 28514442]; C1QBP (IntAct/BioGRID) [PMID 28514442, 33961781]; CACTIN (IntAct/BioGRID) [PMID 28514442, 33961781]; CHCHD2P9 (IntAct) [PMID 28514442]; CLN5 (IntAct/BioGRID) [PMID 28514442]; CLPX (IntAct/BioGRID) [PMID 28514442]; CTNNBL1 (IntAct/BioGRID) [PMID 28514442, 33961781]; DHX57 (IntAct/BioGRID) [PMID 28514442]; EIF2B1 (IntAct/BioGRID) [PMID 28514442, 33961781]; FAAP20 (BioGRID) [PMID 33961781]; FAF1 (IntAct/BioGRID) [PMID 28514442]; GTF3C2 (IntAct/BioGRID) [PMID 28514442, 33961781]; H2AC11 (BioGRID) [PMID 33961781]; H2AC13 (BioGRID) [PMID 33961781]; H2AC15 (BioGRID) [PMID 33961781]; H2AC16 (BioGRID) [PMID 33961781]; H2AC17 (BioGRID) [PMID 33961781]; HECTD3 (IntAct/BioGRID) [PMID 28514442, 33961781]; HIKESHI (IntAct/BioGRID) [PMID 28514442, 33961781]; INSR (IntAct/BioGRID) [PMID 28514442, 33961781]; JUN (IntAct/BioGRID) [PMID 28514442, 33961781]; KBTBD6 (IntAct/BioGRID) [PMID 28514442, 33961781]; KBTBD7 (IntAct/BioGRID) [PMID 28514442, 33961781].
CLEC3A interacts with LBR (IntAct/BioGRID) [PMID 28514442, 33961781]; LSM14B (IntAct/BioGRID) [PMID 28514442, 33961781]; MACROH2A1 (BioGRID) [PMID 33961781]; MRM3 (IntAct/BioGRID) [PMID 28514442]; NOP16 (BioGRID) [PMID 33961781]; PDCD6 (HPRD) [PMID 11278427]; PHF10 (IntAct/BioGRID) [PMID 28514442, 33961781]; PIMREG (BioGRID) [PMID 33961781]; PRRC2A (IntAct/BioGRID) [PMID 28514442]; RBM23 (IntAct/BioGRID) [PMID 28514442, 33961781]; RBM26 (IntAct/BioGRID) [PMID 28514442]; RBM27 (IntAct/BioGRID) [PMID 28514442, 33961781]; RCAN1 (IntAct/BioGRID) [PMID 28514442, 33961781]; RNASEH1 (IntAct/BioGRID) [PMID 28514442, 33961781]; RNF220 (IntAct/BioGRID) [PMID 28514442]; RPL36AL (IntAct/BioGRID) [PMID 28514442, 33961781]; RRP1 (IntAct/BioGRID) [PMID 28514442]; RSPRY1 (IntAct/BioGRID) [PMID 28514442, 33961781]; SCAF4 (BioGRID) [PMID 33961781]; SMPX (BioGRID) [PMID 28514442, 33961781]; SS18L2 (BioGRID) [PMID 33961781]; SSRP1 (BioGRID) [PMID 33961781]; TOR1A (IntAct/BioGRID) [PMID 28514442]; TRIM25 (BioGRID) [PMID 29117863]; TRPM3 (BioGRID) [PMID 33961781].
CLEC3A interacts with WDR54 (IntAct/BioGRID) [PMID 28514442]; YY1AP1 (IntAct/BioGRID) [PMID 28514442, 33961781]; ZFP91 (IntAct/BioGRID) [PMID 28514442, 33961781]; ZMYM4 (IntAct/BioGRID) [PMID 28514442]; ZNF430 (IntAct/BioGRID) [PMID 28514442, 33961781]; ZNF579 (IntAct/BioGRID) [PMID 28514442, 33961781]; ZNF593 (IntAct/BioGRID) [PMID 28514442]; ZNF638 (IntAct/BioGRID) [PMID 28514442, 33961781]; ZZEF1 (IntAct/BioGRID) [PMID 28514442, 33961781].